Loeys-Dietz syndrome
Mus musculus, Rat Genome Database disease ontology annotations

A syndrome that is characterized by increased risk of aortic aneurysm and dissection, elongated limbs, hypertelorism, bifid uvula and easy skin bruising due to mutations in TGFB3 that results in connective tissue defects.

Identifier: DOID:0050466
Synonyms: aortic and cerebral aneurysm with arterial tortuosity and skeletal manifestations; Loeys Dietz aortic aneurysm syndrome; Loeys Dietz syndrome, type 1A; Marfanoid disorder with craniosynostosis, type 2
Parent terms: is a autosomal dominant disease; is a Marfan syndrome; is a craniosynostosis; is a aortic aneurysm; is a Dissecting Aneurysm; is a Craniofacial Abnormalities
Child terms with annotated genes: Loeys-Dietz syndrome 6 (1); Loeys-Dietz syndrome 4 (2); Loeys-Dietz syndrome 2 (4); Loeys-Dietz syndrome 1 (2); Loeys-Dietz syndrome 5 (1); Loeys-Dietz syndrome 3 (1); Loeys-Dietz Syndrome, Type 1b (1)
Evidence codes: IAGP association of genotype and phenotype; ISO sequence orthology

Genes annotated directly (10):
- Abca3 (ATP-binding cassette, sub-family A member 3): ISO from ClinVar PMID:17517255
- Fbn1 (fibrillin 1): ISO from ClinVar PMID:10766875
- Fbn2 (fibrillin 2): ISO from ClinVar PMID:25741868
- Mylk (myosin, light polypeptide kinase): ISO from ClinVar PMID:28492532
- Smad2 (SMAD family member 2): ISO from ClinVar PMID:16199547
- Smad3 (SMAD family member 3): ISO from ClinVar PMID:16199547; ISO from ClinVar PMID:17576681; ISO from ClinVar PMID:21217753; 1 more
- Tgfb2 (transforming growth factor, beta 2): IAGP from MouseDO; ISO from ClinVar PMID:10611753; ISO from ClinVar PMID:16199547; 1 more
- Tgfb3 (transforming growth factor, beta 3): ISO from CTD; ISO from ClinVar PMID:23824657; ISO from ClinVar PMID:28492532
- Tgfbr1 (transforming growth factor, beta receptor I): IAGP from MouseDO; ISO from ClinVar PMID:10025408; ISO from ClinVar PMID:15731757; 1 more
- Tgfbr2 (transforming growth factor, beta receptor II): IAGP from MouseDO; ISO from ClinVar PMID:11212236; ISO from CTD PMID:15235604; 1 more

Further genes annotated to more specific terms (2):
Tmpo Acox1
